GO term: negative regulation of neuron differentiation
Species: Sus scrofa
Database: Gene Ontology annotations
Description: Any process that stops, prevents, or reduces the frequency, rate or extent of neuron differentiation.
Identifier: GO:0045665
Synonyms: down regulation of neuron differentiation; down-regulation of neuron differentiation; downregulation of neuron differentiation
Parent terms: is a negative regulation of cell differentiation; is a regulation of neuron differentiation
Regulates: negatively regulates neuron differentiation
Child terms with annotated genes: negative regulation of mechanoreceptor differentiation (2); negative regulation of photoreceptor cell differentiation (3); negative regulation of amacrine cell differentiation (1); negative regulation of dopaminergic neuron differentiation (2)
Aspect: biological process
Evidence codes: IBA biological aspect of ancestor; IEA electronic annotation; ISS sequence or structural similarity

Genes annotated directly (5):
- F1RTW1: involved in, ISS; IBA; IEA
- HES1 (hes family bHLH transcription factor 1): involved in, IBA
- HEY1 (hes related family bHLH transcription factor with YRPW motif 1): involved in, IBA
- MED1 (mediator complex subunit 1): involved in, ISS; IEA
- RHOA (ras homolog family member A): involved in, ISS

Genes annotated directly: involved in, IEA (10):
- CDK5RAP2 (CDK5 regulatory subunit associated protein 2)
- DTX1 (deltex E3 ubiquitin ligase 1)
- SIX3 (SIX homeobox 3)
- BMP7 (bone morphogenetic protein 7)
- CALR (calreticulin)
- ASCL1 (achaete-scute family bHLH transcription factor 1)
- PTBP1 (polypyrimidine tract binding protein 1)
- TUNAR (transmembrane neural differentiation associated intracellular calcium regulator)
- DISP3 (dispatched RND transporter family member 3)
- CNTN4 (contactin 4)

Further genes annotated to more specific terms (7):
POU4F2 DLX1 SOX9 DLX2 HES5 SHH WNT3A
